Transcription factor: GATAD2A (GATA zinc finger domain containing 2A)
Species: Homo sapiens
Database: ChEA3 tissue library, liver
Content: genes co-expressed with the factor in samples of this tissue

Co-expressed genes (300):
NACC1, GCN1, TRIM28, RBM15B, LARP1, KHSRP, CAMSAP1, SENP3, DHX37, MICALL1, PRRC2A, HMGXB3, SPINDOC, EIF4G1, HCFC1, PTBP1, CIZ1, NUP188, SMARCA4, U2AF2, RCC2, POLR1A, NDOR1, RAB35, YBX1,
QSOX2, EIF3B, SCAF1, RABL6, FOXK1, ABL1, MAP7D1, PRRC2B, PRPF8, SART3, SBF1, SNRNP200, INCENP, BRPF1, CAD, PPP6R1, RRP1B, LMNB2, GMEB2, UPF1, SLC7A1, NCOR2, HNRNPUL1, TCOF1, RAVER1,
LIMK1, CSNK1G2, ARHGAP39, RPS6KA4, TMEM250, SF3A1, NELFB, LRFN4, GTF3C1, IRAK1, EFTUD2, PHF19, RPTOR, RAPGEF1, KPNB1, SMCR8, ZMYND19, HNRNPA0, DDX23, XPO6, USP5, MYBBP1A, FLII, VARS1, FOXM1,
ZNF142, ANKRD11, TWNK, KIF7, STIP1, MED22, ZNF777, CHAF1A, SETD1A, LONP1, PCNX3, DPY19L2P5, DYNC1H1, GNA12, CHD8, ADCY3, DNMT1, PFAS, ARF3, INTS1, KIAA0930, USP22, HNRNPAB, FGD1, POLR2A,
CBX2, MAFG, PSMC3IP, NOL6, FOXK2, EEF2, ELF4, SAMD4B, SH3GL1, MTA2, SLC38A1, DGKZ, POLR3A, ILF3, TBC1D10B, CDK5R2, GPR107, TRAF3, MARS1, DNAJC5, E2F3, AL034550.1, MEX3D, FLNA, NOP2,
SNAPC4, QRICH1, GRIN2D, MAP3K10, MAP2K2, PIP5K1C, MAML1, CARM1, PPRC1, PLCB3, ZC3H4, ANKRD52, SPTAN1, SEC16A, TSSK5P, CCAR2, RAI1, TAF6, SLC3A2, ABCF2, GNB1, HNRNPM, NACC2, NPLOC4, ACTN4,
PLXNA1, FBXL19, YKT6, GTF2F1, MTA1, PGAM5, NUP205, PSMD2, KHDRBS1, DHX38, DNAAF5, CACTIN, ZNF579, PIK3R2, PRPF19, PDCD11, PITPNM1, NONO, COLGALT1, JPH3, PDXK, NOC2L, ZC3H18, UHRF1, SETD1B,
CTC-281F24.5, AC090094.1, SEPTIN9, CDK16, WDR4, PIEZO1, PLEKHM2, ZBED4, ZNF282, ACLY, HASPIN, MGAT5B, HNRNPL, TMEM201, ATAD3A, TOR4A, DAZAP1, POLD1, ARHGEF18, ZNF628, AARS1, ABCF1, ALYREF, ZSWIM4, KSR1,
FBXO41, DLG5, SSRP1, PACS1, DDB1, HROB, ATP13A1, GTF3C4, YTHDF1, FAM168B, TRAF7, C22orf23, SNX8, AXIN1, CCDC97, CENPB, AP3D1, RAD51L3-RFFL, EIF4G2, EP400, CIC, GPR156, CHERP, HUWE1, PKN1,
TATDN2P2, ZNF598, NCAPD2, JADE2, NCKAP5L, DCTN1, PPP1R37, TXLNA, DMWD, MYBL2, QRFP, PLEC, UBN1, CHD4, YWHAG, TEAD4, PTPRS, VPS18, TATDN2, TCF20, PRMT2IP, IP6K1, ENTR1, EVI5L, CHD3,
BICD2, UCK2, NUCLEOLIN, MARK2, GBX2, IGF1R, ZC3H7B, KIAA1549, GJD3, ZNF865, LLGL1, DHX30, MEIS3P1, YARS1, PPM1G, STRN4, BAG6, PPP1R26, ATXN2L, TRRAP, SLC7A5P1, DDX49, RNF40, DVL2, MAP4,
LRRC59, NOM1, PXN, PSAP, SAP130, DCAF15, NUP93, SF3B3, WNK1, TKT, GTF2IRD1, TSR1, PKN3, DDX54, ANKS6, HNRNPF, SNX12, CLSPN, AVPR2, RP11-958N24.1, BAZ2A, CDR2L, SEC24C, GSK3A, GNAS
